translation elongation factor binding
Caenorhabditis elegans, Gene Ontology annotations

Binding to a translation elongation factor, any polypeptide factor involved in the peptide elongation in ribosome-mediated translation.

Identifier: GO:0061770
Parent terms: is a protein binding
Aspect: molecular function
Evidence codes: IBA biological aspect of ancestor

Genes annotated directly (1):
- W03F9.1 (ZPR1 jelly-roll domain-containing protein;Zinc finger protein ZPR1 homolog): enables, IBA
